Organism: Homo sapiens
Source: Enrichr library Rare Diseases AutoRIF ARCHS4 Predictions
Set type: genes associated with a disease
Resource: https://amp.pharm.mssm.edu/geneshot/

Genes (200):
CTNNB1, RAB23, SEMA5A, PDLIM5, SGMS2, ITGB1, HDLBP, P3H3, MEX3D, ADAMTS2, AMOTL1, FN1, DAB2, KIRREL1, TMEM47, WLS, B3GNT9, CTNNA1, VIM, DDR2, TOMM70, RGL1, CLIC4, GLIS3, EFEMP2,
CACHD1, SPARC, SNX9, MPDZ, GAS1, SERPINH1, CTSL, CALU, LOXL2, COL16A1, PALLD, LAMB1, PARVA, NID2, CNN3, PTPN21, AFAP1, NDST1, GPC1, FRMD6, GPX8, TCEAL9, FSTL1, CRIM1, NRP2,
ADAM9, CDON, SCARF2, IL6ST, NFATC4, PDGFRB, CDH11, TRIO, NPC2, EVC, TRAM2, NTN4, MYOF, SAMD4A, RAI14, LOXL1, LATS2, ARHGAP10, RAPH1, WWC2, NXN, WNT5B, SEPTIN11, TIMP2, UACA,
CD276, ARHGEF17, LRIG3, GLI3, PALM2AKAP2, CAVIN1, ASAP1, YAP1, ALPK2, JCAD, NT5DC2, MRC2, RAB7B, ALCAM, FKBP9, STAB1, LRP1, LGMN, ZNF503, LAMP1, FNDC3B, FERMT2, CKAP4, EFNB2, NEO1,
CCN2, TAGLN, TPM2, COL6A1, COLEC12, ITGAV, TTYH3, SPHK1, TGFBI, LOX, MXRA8, VASN, LAMA2, LTBP1, ADGRA2, EMILIN1, FBLN5, SMAD6, MMP14, COL3A1, ABL1, ZNF703, LRP6, SH3BP4, CTSB,
ADAMTS1, CD248, ITGB5, COL5A1, FBXL7, TNS3, LAMA4, RHOBTB3, NECTIN3, SMAD5, EXT1, COL5A2, SEPTIN10, MYO1B, CCDC80, FBN1, ADAMTS12, PTK7, FGF2, TWSG1, LTBP2, FKBP10, LACC1, ENG, CD63,
CALD1, COL6A2, HEG1, RNASE1, SYDE1, FZD2, CCN1, FBN2, RECK, COL1A1, COL4A2, TSPAN4, PCOLCE, PXDN, PTX3, OLFML2B, LAMC1, LRRC17, NOTCH2, PKD2, SH3PXD2B, PXDC1, SDC2, MXRA7, FAT4,
BMPR2, COL12A1, MID1, TUBB6, CYFIP1, EMP1, DOCK1, NRP1, TEAD1, ANXA5, FGFR1, FAM20C, CDC42BPB, PTGFRN, LHFPL2, LAMB2, SASH1, FAM114A1, TMEM51, COL4A5, TPM4, GNG12, SNX25, PLPP3, ATP13A3

Set: Peters plus syndrome
